Disease: Increased serum ferritin
Species: Homo sapiens
Database: DisGeNET, all sources
UMLS: C0241013
Class: Finding

Score 0.1 to 0.3 (23):
- XIAP (X-linked inhibitor of apoptosis)
- BCS1L (BCS1 ubiquinol-cytochrome c reductase complex chaperone)
- BMP2 (bone morphogenetic protein 2)
- CP (ceruloplasmin)
- FTH1 (ferritin heavy chain 1)
- FTL (ferritin light chain)
- HBB (hemoglobin subunit beta)
- HFE (homeostatic iron regulator)
- PKLR (pyruvate kinase L/R)
- PRF1 (perforin 1)
- STXBP2 (syntaxin binding protein 2)
- TFR2 (transferrin receptor 2)
- STX11 (syntaxin 11)
- SLC7A7 (solute carrier family 7 member 7)
- SLC40A1 (solute carrier family 40 member 1)
- GLRX5 (glutaredoxin 5)
- SLC25A38 (solute carrier family 25 member 38)
- STEAP3 (STEAP3 metalloreductase)
- HAMP (hepcidin antimicrobial peptide)
- NLRC4 (NLR family CARD domain containing 4)
- PUS1 (pseudouridine synthase 1)
- HAVCR2 (hepatitis A virus cellular receptor 2)
- HJV (hemojuvelin BMP co-receptor)
